Organism: Homo sapiens
Source: Gene Ontology annotations
Aspect: biological process
Evidence codes: IBA biological aspect of ancestor; IMP mutant phenotype; TAS traceable author statement

Genes annotated directly (3):
- NDE1 (nudE neurodevelopment protein 1): involved in, IMP PMID:17600710; IBA
- BIRC5 (baculoviral IAP repeat containing 5): involved in, IMP PMID:12805209
- NDEL1 (nudE neurodevelopment protein 1 like 1): involved in, IBA

Complexes and other annotated entities (1):
- X inactive specific transcript: involved in, TAS PMID:31048766

Further genes annotated to more specific terms (105):
CENPA, NUDC, AURKC, KIFC1, CCNB1, INCENP, SUN1, CDC23, MEIOC, CENPF, TEX14, ANKRD53, KIF18A, CEP57L1, RAB24, KPNB1, ABRAXAS1, AURKB, KASH5, PSRC1, ABRAXAS2, CHMP1B, CENPC, TERB2, FBXO47,
KNL1, KIF22, MIS12, SKA2, CHMP5, RMDN1, TRAPPC12, CHMP6, TERB1, CHMP4B, CDCA8, MAJIN, CHMP4A, NSL1, ZNF207, ZW10, SPICE1, H3-7, KIF18B, SKA3, CENPE, MAD1L1, CENPQ, NUF2, XRCC4,
CHMP4BP1, SPDL1, RAB11A, H3Y2, KATNB1, H3-5, GEM, SKA1, CHMP7, CDT1, VPS4B, SEH1L, BOD1, MAPRE1, TTK, CHMP2B, SPC25, KIF2B, NUP62, CHMP2A, DCTN2, PINX1, RB1, ZWINT, FMN2,
PMF1, BUB3, PIBF1, RRS1, LMNA, H3Y1, SGO1, EML3, H3-3A, CEP57, MAP1S, KIF2C, KIF14, NDC80, SACK1D, EML4, DSN1, VPS4A, CHMP1A, IFFO1, CHMP3, SPC24, CUL3, NUP160, CCDC66,
BECN1, DLGAP5, NUP98, CHAMP1, CHMP4C

GO term: chromosome localization
Any process in which a chromosome is transported to, or maintained in, a specific location.
Identifier: GO:0050000
Synonyms: chromosome localisation; establishment and maintenance of chromosome localization; establishment and maintenance of chromosome position
Parent terms: is a organelle localization
Child terms with annotated genes: homologous chromosome orientation in meiotic metaphase I (1); telomere localization (8); chromosome movement towards spindle pole (7); metaphase chromosome alignment (90); chromosome localization to nuclear envelope involved in homologous chromosome segregation (6); chromosome attachment to the nuclear envelope (8); microtubule plus-end directed mitotic chromosome migration (1)
